microRNA set: RNA polymerase II transcription regulatory region sequence-specific DNA binding (GO:0000977) (part 1 of 2)
Species: Homo sapiens
Database: miEAA, GO Annotations indirect mature

microRNAs (1976):
hsa-miR-23a-3p, hsa-miR-224-3p, hsa-miR-4768-5p, hsa-miR-3688-5p, hsa-miR-3622a-5p, hsa-miR-4668-5p, hsa-miR-6868-5p, hsa-miR-7108-3p, hsa-miR-3136-5p, hsa-miR-548c-5p, hsa-miR-4512, hsa-miR-5191, hsa-miR-3919, hsa-miR-6877-3p, hsa-miR-142-5p, hsa-miR-3134, hsa-miR-6849-3p, hsa-miR-6770-5p, hsa-miR-5006-3p, hsa-miR-7853-5p, hsa-miR-548p, hsa-miR-4446-5p, hsa-miR-6726-5p, hsa-miR-30d-3p, hsa-miR-143-3p,
hsa-miR-6765-3p, hsa-miR-3620-3p, hsa-miR-650, hsa-miR-3927-5p, hsa-miR-5186, hsa-miR-6748-5p, hsa-miR-6750-3p, hsa-miR-329-3p, hsa-miR-3944-5p, hsa-miR-892c-3p, hsa-miR-133a-3p, hsa-miR-5003-5p, hsa-miR-4656, hsa-miR-216a-3p, hsa-miR-30d-5p, hsa-miR-4632-5p, hsa-miR-6832-3p, hsa-miR-6876-5p, hsa-miR-4524a-5p, hsa-miR-4700-5p, hsa-miR-140-5p, hsa-miR-185-3p, hsa-miR-181a-5p, hsa-miR-7703, hsa-miR-766-5p,
hsa-miR-6507-3p, hsa-miR-3662, hsa-miR-940, hsa-miR-2116-5p, hsa-miR-3162-5p, hsa-miR-150-5p, hsa-miR-3150a-3p, hsa-miR-4270, hsa-miR-4756-3p, hsa-miR-518a-3p, hsa-miR-654-5p, hsa-miR-148a-3p, hsa-miR-3613-5p, hsa-miR-6786-3p, hsa-miR-377-3p, hsa-miR-6890-5p, hsa-miR-4292, hsa-miR-550b-3p, hsa-miR-4756-5p, hsa-miR-361-3p, hsa-miR-6730-5p, hsa-miR-548ar-5p, hsa-miR-500b-3p, hsa-miR-4802-3p, hsa-miR-5571-5p,
hsa-miR-6775-3p, hsa-miR-3689c, hsa-miR-3127-3p, hsa-miR-128-2-5p, hsa-miR-451b, hsa-miR-4324, hsa-miR-6753-3p, hsa-miR-4467, hsa-miR-6807-5p, hsa-miR-4646-3p, hsa-miR-6801-5p, hsa-miR-133a-5p, hsa-miR-4516, hsa-miR-6499-3p, hsa-miR-92b-3p, hsa-miR-4638-5p, hsa-miR-29a-5p, hsa-miR-8085, hsa-miR-188-5p, hsa-miR-4469, hsa-miR-3924, hsa-miR-570-5p, hsa-miR-4479, hsa-miR-6826-5p, hsa-miR-4742-5p,
hsa-miR-4717-5p, hsa-miR-6801-3p, hsa-miR-1301-3p, hsa-miR-5008-5p, hsa-miR-6873-3p, hsa-miR-376b-5p, hsa-miR-3165, hsa-miR-4269, hsa-miR-301b-3p, hsa-miR-6889-5p, hsa-miR-4671-3p, hsa-miR-513a-3p, hsa-miR-30e-5p, hsa-miR-4693-5p, hsa-miR-301a-3p, hsa-miR-519c-3p, hsa-miR-4673, hsa-miR-199b-5p, hsa-miR-31-5p, hsa-miR-615-3p, hsa-let-7c-3p, hsa-miR-4536-5p, hsa-miR-4471, hsa-miR-1184, hsa-miR-221-5p,
hsa-miR-6771-3p, hsa-miR-1255a, hsa-miR-6818-3p, hsa-miR-6752-5p, hsa-miR-5589-3p, hsa-miR-4537, hsa-miR-4515, hsa-miR-760, hsa-miR-4525, hsa-miR-1909-3p, hsa-miR-2052, hsa-miR-3689d, hsa-miR-339-5p, hsa-miR-3935, hsa-miR-520h, hsa-miR-34a-3p, hsa-miR-571, hsa-miR-6762-3p, hsa-miR-4293, hsa-miR-301b-5p, hsa-miR-1296-3p, hsa-miR-4786-3p, hsa-miR-4709-3p, hsa-miR-6780a-3p, hsa-miR-548b-5p,
hsa-miR-200c-5p, hsa-miR-6893-5p, hsa-miR-6715b-5p, hsa-miR-5586-5p, hsa-miR-376a-2-5p, hsa-miR-96-5p, hsa-miR-1237-3p, hsa-miR-4429, hsa-miR-20b-3p, hsa-miR-454-3p, hsa-miR-1912-3p, hsa-miR-373-5p, hsa-miR-1305, hsa-miR-548a-5p, hsa-miR-548ao-3p, hsa-miR-450a-2-3p, hsa-miR-4666a-5p, hsa-miR-551b-5p, hsa-miR-1321, hsa-miR-6764-5p, hsa-miR-7113-3p, hsa-miR-6819-5p, hsa-miR-139-3p, hsa-miR-4755-5p, hsa-miR-6792-5p,
hsa-miR-1228-3p, hsa-miR-6835-3p, hsa-miR-625-3p, hsa-miR-548ah-3p, hsa-miR-6768-3p, hsa-miR-146b-3p, hsa-miR-1183, hsa-miR-527, hsa-miR-548aw, hsa-miR-4299, hsa-miR-4743-5p, hsa-miR-4534, hsa-miR-6874-5p, hsa-miR-2115-5p, hsa-miR-1468-5p, hsa-miR-33b-3p, hsa-miR-6813-5p, hsa-miR-660-3p, hsa-miR-2355-5p, hsa-miR-648, hsa-miR-6721-5p, hsa-miR-548ay-3p, hsa-miR-202-3p, hsa-miR-4659b-3p, hsa-miR-500b-5p,
hsa-miR-195-5p, hsa-miR-6887-3p, hsa-miR-4493, hsa-miR-3620-5p, hsa-miR-1908-3p, hsa-miR-6132, hsa-miR-5699-3p, hsa-miR-1914-5p, hsa-miR-6819-3p, hsa-miR-106a-3p, hsa-miR-642b-5p, hsa-miR-4430, hsa-miR-30c-2-3p, hsa-miR-92a-3p, hsa-miR-509-5p, hsa-miR-548aq-3p, hsa-miR-6780b-5p, hsa-miR-5009-3p, hsa-miR-204-3p, hsa-miR-548am-5p, hsa-miR-3614-3p, hsa-miR-6867-5p, hsa-miR-6829-5p, hsa-miR-5006-5p, hsa-miR-34c-3p,
hsa-miR-9-3p, hsa-miR-518e-5p, hsa-miR-139-5p, hsa-miR-3606-5p, hsa-miR-7151-3p, hsa-miR-3973, hsa-miR-548d-3p, hsa-miR-1224-5p, hsa-miR-23b-3p, hsa-miR-3188, hsa-miR-8065, hsa-miR-3180-5p, hsa-miR-523-5p, hsa-miR-218-1-3p, hsa-miR-26b-5p, hsa-miR-497-3p, hsa-miR-5689, hsa-miR-4703-3p, hsa-miR-6747-3p, hsa-miR-605-5p, hsa-miR-548ap-3p, hsa-miR-144-3p, hsa-miR-4667-5p, hsa-miR-3200-5p, hsa-miR-4500,
hsa-miR-1306-5p, hsa-miR-655-3p, hsa-miR-7152-5p, hsa-miR-3190-3p, hsa-miR-217-5p, hsa-miR-637, hsa-miR-6739-3p, hsa-miR-4499, hsa-miR-431-5p, hsa-miR-4713-5p, hsa-miR-210-5p, hsa-miR-6886-3p, hsa-miR-6720-3p, hsa-miR-7155-5p, hsa-miR-676-5p, hsa-miR-6131, hsa-miR-137-3p, hsa-miR-500a-5p, hsa-miR-3529-3p, hsa-miR-597-3p, hsa-miR-518f-3p, hsa-miR-2467-3p, hsa-miR-4424, hsa-miR-4438, hsa-miR-3160-5p,
hsa-miR-203a-5p, hsa-miR-5090, hsa-miR-363-3p, hsa-miR-499a-3p, hsa-miR-4685-3p, hsa-miR-6853-3p, hsa-miR-6747-5p, hsa-miR-200c-3p, hsa-miR-892c-5p, hsa-miR-5583-3p, hsa-miR-4726-3p, hsa-miR-4448, hsa-miR-3690, hsa-miR-518a-5p, hsa-miR-6797-3p, hsa-miR-512-5p, hsa-miR-4445-5p, hsa-miR-670-3p, hsa-miR-520f-5p, hsa-miR-4762-5p, hsa-miR-6755-3p, hsa-miR-621, hsa-miR-2113, hsa-miR-151a-5p, hsa-miR-3125,
hsa-miR-6719-3p, hsa-miR-6798-5p, hsa-miR-6839-3p, hsa-miR-1324, hsa-miR-1470, hsa-miR-6800-3p, hsa-miR-508-5p, hsa-miR-3130-3p, hsa-miR-197-3p, hsa-miR-29b-2-5p, hsa-miR-1224-3p, hsa-miR-3117-3p, hsa-miR-4458, hsa-miR-1288-5p, hsa-miR-5692b, hsa-miR-4485-5p, hsa-miR-1238-3p, hsa-miR-662, hsa-miR-744-3p, hsa-miR-2276-5p, hsa-miR-3202, hsa-miR-651-5p, hsa-miR-3660, hsa-miR-4669, hsa-miR-1-3p,
hsa-miR-106b-3p, hsa-miR-106a-5p, hsa-miR-4508, hsa-miR-151a-3p, hsa-miR-6718-5p, hsa-miR-3183, hsa-miR-877-5p, hsa-miR-596, hsa-miR-3185, hsa-miR-4757-5p, hsa-miR-576-3p, hsa-miR-6083, hsa-miR-6738-5p, hsa-miR-3139, hsa-miR-539-3p, hsa-miR-5703, hsa-miR-3199, hsa-miR-4252, hsa-miR-449b-3p, hsa-miR-216b-3p, hsa-miR-7110-3p, hsa-miR-186-5p, hsa-miR-8082, hsa-miR-7973, hsa-miR-1343-3p,
hsa-miR-4286, hsa-miR-6780a-5p, hsa-miR-3611, hsa-miR-143-5p, hsa-miR-4701-5p, hsa-miR-548ap-5p, hsa-miR-7843-3p, hsa-miR-6806-5p, hsa-miR-6815-3p, hsa-miR-1292-5p, hsa-miR-4766-5p, hsa-miR-6722-3p, hsa-miR-5590-3p, hsa-miR-7974, hsa-miR-4768-3p, hsa-miR-3612, hsa-miR-374b-3p, hsa-miR-4693-3p, hsa-miR-486-3p, hsa-miR-19b-2-5p, hsa-miR-518f-5p, hsa-miR-4257, hsa-miR-26b-3p, hsa-miR-1236-5p, hsa-miR-3074-5p,
hsa-miR-6505-5p, hsa-miR-6509-3p, hsa-miR-5088-5p, hsa-miR-6883-3p, hsa-miR-3124-3p, hsa-miR-4786-5p, hsa-miR-659-3p, hsa-miR-5684, hsa-miR-4680-3p, hsa-miR-7-5p, hsa-miR-5584-5p, hsa-miR-485-3p, hsa-miR-599, hsa-miR-514b-5p, hsa-miR-6871-5p, hsa-miR-365a-5p, hsa-miR-4301, hsa-miR-4484, hsa-miR-606, hsa-miR-3616-5p, hsa-miR-3153, hsa-miR-4433a-3p, hsa-miR-7110-5p, hsa-miR-450a-1-3p, hsa-miR-452-5p,
hsa-miR-450a-5p, hsa-miR-5000-5p, hsa-miR-5589-5p, hsa-miR-485-5p, hsa-miR-4712-3p, hsa-miR-3692-3p, hsa-miR-1227-5p, hsa-miR-498-5p, hsa-miR-211-5p, hsa-miR-3178, hsa-miR-5588-5p, hsa-miR-92a-2-5p, hsa-miR-197-5p, hsa-miR-376b-3p, hsa-miR-608, hsa-miR-6857-5p, hsa-miR-6133, hsa-miR-590-3p, hsa-miR-3143, hsa-miR-4664-5p, hsa-miR-6885-5p, hsa-miR-18a-3p, hsa-miR-221-3p, hsa-miR-548v, hsa-miR-567,
hsa-miR-7151-5p, hsa-miR-5701, hsa-miR-494-5p, hsa-miR-21-5p, hsa-miR-6837-3p, hsa-miR-548aj-3p, hsa-miR-548z, hsa-miR-3665, hsa-miR-4750-3p, hsa-miR-548o-5p, hsa-miR-548av-3p, hsa-miR-548au-3p, hsa-miR-6722-5p, hsa-miR-7158-3p, hsa-miR-4529-3p, hsa-miR-3129-5p, hsa-miR-8055, hsa-miR-4524a-3p, hsa-miR-4524b-3p, hsa-miR-5681a, hsa-miR-548x-5p, hsa-miR-29b-3p, hsa-miR-5087, hsa-miR-877-3p, hsa-miR-769-5p,
hsa-let-7i-5p, hsa-miR-3064-5p, hsa-miR-7112-3p, hsa-miR-20a-5p, hsa-miR-4298, hsa-miR-4789-5p, hsa-miR-6866-5p, hsa-miR-5700, hsa-miR-7977, hsa-miR-6881-3p, hsa-miR-526b-3p, hsa-miR-519b-5p, hsa-miR-6892-3p, hsa-miR-7150, hsa-miR-6729-3p, hsa-miR-7156-3p, hsa-miR-4326, hsa-miR-3714, hsa-miR-4704-5p, hsa-miR-3179, hsa-miR-5584-3p, hsa-miR-6751-5p, hsa-miR-4999-3p, hsa-miR-210-3p, hsa-miR-4303,
hsa-miR-619-5p, hsa-miR-3941, hsa-miR-2681-5p, hsa-miR-1277-5p, hsa-miR-548an, hsa-miR-7154-3p, hsa-miR-556-5p, hsa-miR-7843-5p, hsa-miR-6833-3p, hsa-miR-199a-3p, hsa-miR-651-3p, hsa-miR-513b-5p, hsa-miR-7153-3p, hsa-miR-5582-5p, hsa-miR-4724-5p, hsa-miR-3913-5p, hsa-miR-4725-5p, hsa-miR-4795-5p, hsa-miR-609, hsa-miR-665, hsa-miR-6884-3p, hsa-miR-490-5p, hsa-miR-548q, hsa-miR-3175, hsa-miR-33a-5p,
hsa-miR-4268, hsa-miR-3177-5p, hsa-miR-6129, hsa-miR-1291, hsa-miR-4496, hsa-miR-4466, hsa-miR-6840-3p, hsa-miR-4675, hsa-miR-181b-5p, hsa-miR-942-3p, hsa-miR-4735-5p, hsa-miR-6831-3p, hsa-miR-4649-5p, hsa-miR-548ax, hsa-miR-661, hsa-miR-6838-5p, hsa-miR-5002-3p, hsa-miR-573, hsa-miR-4732-5p, hsa-miR-6866-3p, hsa-miR-587, hsa-miR-6807-3p, hsa-miR-140-3p, hsa-miR-1206, hsa-miR-2277-5p,
hsa-miR-4731-5p, hsa-miR-6827-3p, hsa-miR-192-5p, hsa-miR-8078, hsa-miR-4291, hsa-miR-6778-5p, hsa-miR-4740-5p, hsa-miR-340-3p, hsa-miR-4478, hsa-miR-4667-3p, hsa-miR-6823-3p, hsa-miR-219a-5p, hsa-miR-7111-5p, hsa-miR-4273, hsa-miR-545-5p, hsa-miR-3675-3p, hsa-miR-1292-3p, hsa-miR-3664-3p, hsa-miR-5695, hsa-miR-3916, hsa-miR-3685, hsa-miR-5011-5p, hsa-miR-4446-3p, hsa-miR-1307-3p, hsa-miR-4740-3p,
hsa-miR-378g, hsa-miR-518d-5p, hsa-miR-142-3p, hsa-miR-4481, hsa-miR-127-5p, hsa-miR-4755-3p, hsa-miR-100-3p, hsa-miR-7107-3p, hsa-miR-4646-5p, hsa-miR-6794-5p, hsa-miR-505-5p, hsa-miR-4802-5p, hsa-miR-6828-5p, hsa-miR-3605-5p, hsa-miR-4451, hsa-miR-3689a-3p, hsa-miR-2053, hsa-miR-618, hsa-miR-4495, hsa-miR-1249-5p, hsa-miR-3672, hsa-miR-6742-3p, hsa-miR-6810-5p, hsa-miR-4777-5p, hsa-miR-3169,
hsa-miR-1205, hsa-miR-202-5p, hsa-miR-4733-5p, hsa-miR-33b-5p, hsa-miR-4457, hsa-miR-617, hsa-miR-483-5p, hsa-miR-885-5p, hsa-miR-138-1-3p, hsa-miR-503-5p, hsa-miR-4720-3p, hsa-miR-6836-3p, hsa-miR-629-5p, hsa-miR-515-3p, hsa-miR-7160-3p, hsa-miR-5195-3p, hsa-miR-3910, hsa-miR-214-5p, hsa-miR-3177-3p, hsa-miR-653-5p, hsa-miR-5692c, hsa-miR-335-5p, hsa-miR-125a-5p, hsa-miR-1231, hsa-miR-629-3p,
hsa-miR-6838-3p, hsa-miR-95-5p, hsa-miR-107, hsa-miR-5007-5p, hsa-miR-4526, hsa-miR-6814-5p, hsa-miR-4738-3p, hsa-miR-302c-3p, hsa-miR-1203, hsa-miR-520a-5p, hsa-miR-4470, hsa-miR-324-3p, hsa-miR-3148, hsa-miR-525-5p, hsa-miR-300, hsa-miR-3911, hsa-miR-892b, hsa-miR-8086, hsa-miR-552-3p, hsa-miR-1229-5p, hsa-miR-16-1-3p, hsa-miR-3133, hsa-miR-6842-5p, hsa-miR-4305, hsa-miR-4694-3p,
hsa-miR-664b-5p, hsa-miR-4733-3p, hsa-miR-3681-3p, hsa-miR-4793-5p, hsa-miR-2355-3p, hsa-miR-8069, hsa-miR-4687-3p, hsa-miR-4283, hsa-miR-3614-5p, hsa-miR-1299, hsa-miR-27a-5p, hsa-miR-455-5p, hsa-miR-188-3p, hsa-miR-195-3p, hsa-miR-3912-3p, hsa-miR-302d-3p, hsa-miR-4769-5p, hsa-miR-4711-3p, hsa-let-7d-5p, hsa-miR-7109-3p, hsa-miR-4721, hsa-miR-6730-3p, hsa-miR-1225-3p, hsa-miR-3616-3p, hsa-miR-4764-5p,
hsa-miR-4271, hsa-miR-208b-3p, hsa-miR-7114-5p, hsa-miR-2277-3p, hsa-miR-429, hsa-miR-4724-3p, hsa-miR-34b-5p, hsa-miR-5088-3p, hsa-miR-6827-5p, hsa-miR-1255b-5p, hsa-miR-1269b, hsa-miR-1248, hsa-miR-1287-3p, hsa-miR-4648, hsa-miR-6884-5p, hsa-miR-6860, hsa-miR-330-3p, hsa-miR-9500, hsa-miR-4260, hsa-miR-511-5p, hsa-miR-411-5p, hsa-miR-1275, hsa-miR-711, hsa-miR-144-5p, hsa-miR-6516-5p,
hsa-miR-4797-3p, hsa-miR-885-3p, hsa-miR-323b-5p, hsa-miR-7515, hsa-miR-130b-5p, hsa-miR-5004-5p, hsa-miR-154-3p, hsa-miR-6733-5p, hsa-miR-8089, hsa-miR-4538, hsa-miR-548e-3p, hsa-miR-6501-5p, hsa-miR-6792-3p, hsa-miR-936, hsa-miR-99a-5p, hsa-miR-663a, hsa-miR-873-5p, hsa-miR-526a-5p, hsa-miR-522-5p, hsa-miR-3150a-5p, hsa-miR-5089-3p, hsa-miR-524-5p, hsa-miR-4772-3p, hsa-miR-532-5p, hsa-miR-26a-5p,
hsa-miR-4728-5p, hsa-miR-532-3p, hsa-miR-3922-3p, hsa-miR-449b-5p, hsa-miR-1266-3p, hsa-miR-6861-5p, hsa-miR-490-3p, hsa-miR-542-5p, hsa-miR-4312, hsa-miR-33a-3p, hsa-miR-3155b, hsa-miR-487a-3p, hsa-miR-6805-3p, hsa-miR-6773-3p, hsa-let-7a-2-3p, hsa-miR-383-5p, hsa-miR-4502, hsa-miR-6852-5p, hsa-miR-548ay-5p, hsa-miR-382-3p, hsa-miR-3140-5p, hsa-miR-4659a-5p, hsa-miR-4741, hsa-miR-3192-5p, hsa-miR-1908-5p,
hsa-miR-145-5p, hsa-miR-376c-5p, hsa-miR-3189-5p, hsa-miR-5197-5p, hsa-miR-5001-5p, hsa-miR-320d, hsa-miR-6510-5p, hsa-miR-4746-3p, hsa-miR-3928-3p, hsa-miR-372-5p, hsa-miR-8052, hsa-miR-6841-3p, hsa-miR-3920, hsa-miR-181a-3p, hsa-miR-4517, hsa-miR-3116, hsa-miR-4761-5p, hsa-miR-4632-3p, hsa-miR-6889-3p, hsa-miR-6795-3p, hsa-miR-4782-3p, hsa-miR-6891-5p, hsa-miR-28-3p, hsa-let-7a-3p, hsa-miR-4468,
hsa-miR-603, hsa-miR-211-3p, hsa-miR-3132, hsa-miR-6758-5p, hsa-miR-1298-5p, hsa-miR-636, hsa-miR-1915-5p, hsa-miR-6894-5p, hsa-miR-122b-5p, hsa-miR-4455, hsa-miR-4729, hsa-miR-4767, hsa-miR-1252-3p, hsa-miR-656-3p, hsa-miR-128-1-5p, hsa-miR-598-5p, hsa-miR-4645-5p, hsa-miR-520c-5p, hsa-miR-365a-3p, hsa-miR-181c-5p, hsa-miR-3670, hsa-miR-342-3p, hsa-miR-548az-3p, hsa-miR-4287, hsa-miR-3144-5p,
hsa-miR-544a, hsa-miR-4261, hsa-miR-4654, hsa-miR-32-3p, hsa-miR-4439, hsa-miR-2682-5p, hsa-miR-451a, hsa-miR-6731-5p, hsa-miR-5692a, hsa-miR-4679, hsa-miR-642a-3p, hsa-miR-1258, hsa-miR-4314, hsa-miR-6831-5p, hsa-miR-6130, hsa-miR-1322, hsa-miR-320c, hsa-miR-1247-3p, hsa-miR-6515-3p, hsa-miR-7157-5p, hsa-miR-4290, hsa-miR-200b-5p, hsa-miR-510-3p, hsa-miR-6796-3p, hsa-miR-1286,
hsa-miR-4745-3p, hsa-miR-1302, hsa-miR-454-5p, hsa-miR-6755-5p, hsa-miR-6766-3p, hsa-miR-6785-5p, hsa-miR-302b-3p, hsa-miR-6868-3p, hsa-miR-1252-5p, hsa-miR-6779-3p, hsa-miR-6720-5p, hsa-miR-10b-3p, hsa-miR-6769a-3p, hsa-miR-548f-5p, hsa-miR-6879-3p, hsa-miR-3922-5p, hsa-miR-6090, hsa-miR-203a-3p, hsa-miR-494-3p, hsa-miR-4770, hsa-miR-129-2-3p, hsa-miR-548ae-5p, hsa-miR-4492, hsa-miR-4434, hsa-miR-8083,
hsa-miR-208b-5p, hsa-miR-3161, hsa-miR-3679-5p, hsa-miR-2682-3p, hsa-miR-146a-3p, hsa-miR-1246, hsa-miR-7114-3p, hsa-miR-4653-5p, hsa-miR-433-3p, hsa-miR-6076, hsa-miR-136-5p, hsa-miR-450b-5p, hsa-miR-193a-3p, hsa-miR-4651, hsa-miR-6740-3p, hsa-miR-190a-3p, hsa-miR-6836-5p, hsa-miR-200a-3p, hsa-miR-187-5p, hsa-miR-569, hsa-miR-455-3p, hsa-miR-548as-3p, hsa-miR-383-3p, hsa-miR-4263, hsa-miR-6878-5p,
hsa-miR-3195, hsa-miR-4659b-5p, hsa-miR-374a-5p, hsa-miR-4665-3p, hsa-miR-1226-3p, hsa-miR-3122, hsa-miR-4695-3p, hsa-miR-5011-3p, hsa-miR-654-3p, hsa-miR-642b-3p, hsa-miR-6759-5p, hsa-miR-671-5p, hsa-miR-6069, hsa-miR-6771-5p, hsa-miR-1976, hsa-miR-8072, hsa-miR-3652, hsa-miR-1538, hsa-let-7c-5p, hsa-miR-4726-5p, hsa-miR-548e-5p, hsa-miR-4687-5p, hsa-miR-642a-5p, hsa-miR-548at-5p, hsa-miR-328-5p,
hsa-miR-3680-5p, hsa-miR-6805-5p, hsa-miR-550a-5p, hsa-miR-574-5p, hsa-miR-193b-3p, hsa-miR-548bb-5p, hsa-miR-605-3p, hsa-miR-2114-5p, hsa-miR-3126-3p, hsa-miR-6754-3p, hsa-miR-135a-5p, hsa-miR-874-3p, hsa-miR-6509-5p, hsa-miR-200b-3p, hsa-miR-5579-3p, hsa-miR-7704, hsa-miR-625-5p, hsa-miR-4683, hsa-miR-376a-3p, hsa-miR-4510, hsa-miR-548h-3p, hsa-miR-297, hsa-miR-4796-3p, hsa-miR-4487, hsa-miR-128-3p,
hsa-miR-503-3p, hsa-miR-4776-3p, hsa-miR-548at-3p, hsa-miR-4778-3p, hsa-miR-6870-5p, hsa-miR-215-5p, hsa-miR-1229-3p, hsa-miR-3170, hsa-miR-4519, hsa-miR-6124, hsa-miR-6760-5p, hsa-miR-548m, hsa-miR-7854-3p, hsa-miR-4262, hsa-miR-499b-5p, hsa-miR-146a-5p, hsa-miR-92b-5p, hsa-miR-4425, hsa-miR-6803-5p, hsa-miR-627-3p, hsa-miR-519d-3p, hsa-miR-6855-3p, hsa-miR-664a-5p, hsa-miR-6086, hsa-miR-371a-5p,
hsa-miR-299-5p, hsa-miR-448, hsa-miR-3155a, hsa-miR-149-5p, hsa-miR-6077, hsa-miR-6745, hsa-miR-5089-5p, hsa-miR-4690-5p, hsa-miR-3658, hsa-miR-5190, hsa-miR-19b-3p, hsa-miR-519a-3p, hsa-miR-1304-5p, hsa-miR-550a-3-5p, hsa-miR-103a-3p, hsa-miR-4633-3p, hsa-miR-3926, hsa-miR-4727-5p, hsa-miR-130b-3p, hsa-miR-410-3p, hsa-miR-577, hsa-miR-4708-5p, hsa-miR-135b-3p, hsa-miR-32-5p, hsa-miR-584-5p,
hsa-miR-4306, hsa-miR-3936, hsa-miR-5693, hsa-miR-513c-5p, hsa-miR-6514-5p, hsa-miR-3157-5p, hsa-miR-203b-5p, hsa-miR-5581-5p, hsa-miR-6808-5p, hsa-miR-766-3p, hsa-miR-1-5p, hsa-miR-151b, hsa-miR-3923, hsa-miR-6728-3p, hsa-let-7f-5p, hsa-miR-27b-5p, hsa-miR-2467-5p, hsa-miR-6777-5p, hsa-miR-183-5p, hsa-miR-593-5p, hsa-miR-486-5p, hsa-miR-375-3p, hsa-miR-593-3p, hsa-miR-98-5p, hsa-miR-4642,
hsa-miR-3160-3p, hsa-miR-4264, hsa-miR-4464, hsa-miR-30c-1-3p, hsa-miR-326, hsa-miR-4507, hsa-miR-129-1-3p, hsa-miR-660-5p, hsa-miR-223-3p, hsa-miR-4491, hsa-miR-6743-3p, hsa-miR-4688, hsa-miR-939-5p, hsa-miR-6789-5p, hsa-miR-1539, hsa-miR-203b-3p, hsa-miR-4436b-3p, hsa-miR-339-3p, hsa-miR-6758-3p, hsa-miR-330-5p, hsa-miR-3617-5p, hsa-miR-335-3p, hsa-miR-607, hsa-miR-6735-3p, hsa-miR-548j-5p
